Vesicular stomatitis virus (serotype New Jersey / strain Hazelhurst): curated Gene Ontology annotations
Source: UniProt-GOA
Evidence codes: ISS sequence or structural similarity

negative stranded viral RNA replication (biological process, GO:0039689)
- L (RNA-directed RNA polymerase L): involved in, ISS

GTPase activity (molecular function, GO:0003924)
- L: enables, ISS

host cell cytoplasm (cellular component, GO:0030430)
- L: located in, ISS
